Gene set: CFLAR-AS1
Species: Homo sapiens
Database: Enrichr library lncHUB lncRNA Co-Expression
Set type: genes whose expression correlates most with the named gene across public RNA-seq samples
Resource: https://amp.pharm.mssm.edu/lnchub/

Genes (100):
SHPRH, JMJD1C, TAS2R30, HELB, ANKRD36C, BDP1, ZBTB37, ANKAR, NKTR, TAS2R3, VPS13A, SPDYE2B, VPS13C, USF3, OCLM, ZNF81, MON2, SLC60A2, CCDC7, UBN2, CFLAR, GCNT7, TMPPE, TAS2R50, HYCC2,
ATAD2B, N4BP2L2, ZNF460, ZNF573, ATM, TAS2R19, RC3H1, SPDYE2, TNRC6B, TAS2R13, TSSK4, CHD9, TET2, HAPSTR1, ZNF484, AGO3, ANKRD36B, GPR18, SPDYE1, NFAT5, NABP1, TAS2R4, ZNF451, GPR52, SPDYE5,
RASA2, NOTCH2NLA, SLFN12L, RAPGEF6, TYW5, REL, RBM15, USP45, SPDYE16, XRN1, KIAA0825, ZNF518A, MYSM1, SMG1, ANKRD44, BTAF1, BIRC6, ZNF782, ANKRD61, POU5F2, C11orf65, SPATA31G1, ZBED6, HELZ, LNPEP,
ZNF808, PHC3, ZNF292, MAP3K2, BTBD18, SLC30A7, GDAP2, ARL17A, RIF1, TAS2R46, LCOR, EBLN2, ATXN7, BAZ2B, USP34, KMT2C, ZNF852, ADAM20, ZNF207, INO80D, SPDYE6, SETX, VPS13B, ANKRD36, MBD5
